# negative regulation of establishment of protein localization to telomere

Organism: Rattus norvegicus
Source: Gene Ontology annotations
Aspect: biological process
Evidence codes: ISO sequence orthology

Any process that stops, prevents or reduces the frequency, rate or extent of establishment of protein localization to telomere.

Genes annotated directly (1):
- Terf1 (telomeric repeat binding factor 1): involved in, ISO

Identifier: GO:1904850
Synonyms: down regulation of establishment of protein localisation to telomere; down regulation of establishment of protein localization to chromosome, telomeric region; down regulation of establishment of protein localization to telomere; down-regulation of establishment of protein localisation to telomere; down-regulation of establishment of protein localization to chromosome, telomeric region; down-regulation of establishment of protein localization to telomere
Parent terms: is a regulation of establishment of protein localization to telomere; is a negative regulation of establishment of protein localization
Regulates: negatively regulates establishment of protein localization to telomere
